Medullary Nephrocalcinosis
Homo sapiens, Harmonizome dataset DisGeNET Gene-Disease Associations

Link: https://www.disgenet.org/browser/0/1/0/C0403477
Set type: disease
Association: gene-disease associations curated from genetic association studies
Measurement: genetic association by data aggregation from genome-wide association and other genetic association studies

Genes (9):
- ENPP1 (ectonucleotide pyrophosphatase/phosphodiesterase 1)
- CLDN16 (claudin 16)
- COQ8B (coenzyme Q8B)
- GDNF (glial cell derived neurotrophic factor)
- SLC34A1 (solute carrier family 34 member 1)
- SLC34A3 (solute carrier family 34 member 3)
- MAGED2 (MAGE family member D2)
- CLDN19 (claudin 19)
- PTH (parathyroid hormone)
